daunorubicin
Homo sapiens, DSigDB

Evidence: ChEMBL activity

Targets (13):
- APEX1 (apurinic/apyrimidinic endodeoxyribonuclease 1): Potency 10000.0 nM
- BLM (BLM RecQ like helicase): Potency 28183.8 nM; Potency 14125.4 nM; Potency 16231.3 nM
- CBFB (core-binding factor subunit beta): Potency 251.2 nM
- EHMT2 (euchromatic histone lysine methyltransferase 2): Potency 15848.9 nM
- HDAC6 (histone deacetylase 6)
- HTT (huntingtin): Potency 2238.7 nM
- KDM4E (lysine demethylase 4E): Potency 35481.3 nM
- MAPT (microtubule associated protein tau): Potency 25118.9 nM; Potency 4466.8 nM; Potency 5011.9 nM
- RECQL (RecQ like helicase): Potency 31622.8 nM; Potency 28183.8 nM
- RUNX1 (RUNX family transcription factor 1): Potency 251.2 nM
- THRB (thyroid hormone receptor beta): Potency 11220.2 nM; Potency 31622.8 nM; Potency 22387.2 nM; Potency 44668.4 nM
- TOP1 (DNA topoisomerase I)
- TOP2A (DNA topoisomerase II alpha)
